Organism: Homo sapiens
Source: miEAA, miRTarBase mature

microRNAs (3):
- hsa-miR-125b-5p
- hsa-miR-4668-5p
- hsa-miR-548c-3p

microRNA set: DRAM2
